# GOBP_POLYAMINE_METABOLIC_PROCESS

Organism: Homo sapiens
Source: MSigDB 2026.2.Hs, GO biological process

polyamine metabolic process

Members (16):
- SATL1 (spermidine/spermine N1-acetyl transferase like 1)
- AZIN1 (antizyme inhibitor 1)
- OAZ1 (ornithine decarboxylase antizyme 1)
- SRM (spermidine synthase)
- PAOX (polyamine oxidase)
- SMOX (spermine oxidase)
- SAT1 (spermidine/spermine N1-acetyltransferase 1)
- DHPS (deoxyhypusine synthase)
- OAZ2 (ornithine decarboxylase antizyme 2)
- AOC1 (amine oxidase copper containing 1)
- OAZ3 (ornithine decarboxylase antizyme 3)
- SAT2 (spermidine/spermine N1-acetyltransferase family member 2)
- AZIN2 (antizyme inhibitor 2)
- AMD1 (adenosylmethionine decarboxylase 1)
- ODC1 (ornithine decarboxylase 1)
- SMS (spermine synthase)

Exact source: GO:0006595
